Gene set: PMC9301135-DataSheet1.xlsx-up Genes After TF pertrubation-Unnamed 13
Species: Homo sapiens
Database: Enrichr library Rummagene signatures
Study: PMC9301135
Set type: gene sets mined from supplementary tables of open-access papers
Resource: https://rummagene.com/

Labelled up (253):
GABRA1, CNPY2, DIABLO, PTN, INHBB, USP15, CHCHD2P9, PIGT, HSF2, BORCS8-MEF2B, ALKBH5, TMEM9B, SAE1, KCNJ2, VIPAS39, EIF5A, GALNT1, TRAPPC1, HAS2, CSTF3, CYP24A1, MMP9, TCL1A, ST8SIA5, MED14,
SRSF1, MEF2B, MYOZ1, IFNGR2, TULP1, MRPS22, COPS7A, UBLCP1, FCER1A, CTSE, STOM, FAM32A, BTBD17, SSBP1, MAPK13, ARHGDIB, TAMM41, BIK, MAPKAPK5, MAPK12, SLC9B2, SSRP1, PPIE, IL36RN, CSRP1,
DMRTB1, MLX, TARDBP, RNF38, GGT3P, SDC3, TLE1, NUDT1, RGS9, PLXNB2, PPP3R1, SDHB, PTPRR, GATA3, COIL, RRP9, CAPZA3, ANKS3, CSF2, PROC, PRMT5, TSR1, TSC2, USP2, PPT1,
PTGER1, RAD54L, ATOX1, PRMT3, PINK1, UBA7, SPTA1, SERGEF, NPY, GNAT1, PSMD1, MKRN3, GABRG2, SPPL2B, AFF4, PITHD1, ST6GALNAC6, SMO, RCAN3, TXN, NDUFB3, COL22A1, XIRP1, CYP19A1, IL1RAP,
GGTLC2, KRT13, TRPC4AP, DCAF12, SLC22A17, NR5A2, BROX, EPS15L1, HGFAC, DAPK3, NR4A2, CALR, CCS, IFITM3, SEC61A1, ATOH7, WNT7B, SYCN, TPRG1L, XPA, PKP4, LTBP3, ALG5, HLTF, TANGO2,
KIF3A, VPS26C, COX6B2, CLEC16A, SKA2, NR2F6, RPS12, STK38, CHERP, CHCHD2, DMP1, NCR1, GGT2P, ADAMDEC1, CD4, ZFAND2A, LHX1, NR2F1, SMARCE1, WBP4, PUM3, KCNS1, IFT81, INSR, PTPN9,
FURIN, CYP2S1, CLEC3B, NAB1, PPA2, MOS, FLNA, ITLN2, NEURL4, CARS1, SAA4, PCDHA11, FOXL1, IFITM2, BCHE, LBP, CHRNA1, ITLN1, RBM38, APOC2, GNPTAB, SEZ6L, UBE2F, RYR2, MARK4,
ATP2B2, TSPAN32, TIMELESS, AMPD3, VIP, KRT7, ARHGAP5, RNASEK, CCND2, GABRB3, VDAC3, KLHL9, TNFRSF18, GMCL1, BLMH, EMC2, GGTLC1, UTP3, VHL, TYR, PTGES, RASGRF1, FZD3, TECTB, ANKRD1,
PEX11A, RAB33A, SUV39H2, CHL1, PDE7A, NOL7, LGI4, SEMA3A, EN2, USP29, NR3C1, PNLIPRP1, CMBL, PKM, GCNT2, CNDP2, GLRB, CDK5RAP3, PDX1, NKX2-3, WDR74, BTD, HTT, DNAJC8, EIF5AL1,
SCG5, PPP2R5D, NFS1, CTTN, YTHDC1, GMCL2, PDE1C, NMT1, STRA8, SPTSSA, RELL1, FUT9, NHERF2, RAB3D, THBS1, GJB3, DHRS3, GJB4, IL2RA, GGT1, RGS7, IMP4, GGTLC3, IDO1, SYT1,
GIMAP1, SPRTN, PTOV1
